# WAY-643760

Organism: Homo sapiens
Source: Probes & Drugs

Targets (4):
- FTL (ferritin light chain): biochemical pActivity 4.9
- FBXO3 (F-box protein 3): biochemical pActivity 4.8
- LMNA (lamin A/C): biochemical pActivity 4.5
- TSHR (thyroid stimulating hormone receptor): biochemical pActivity 4.5
